Organism: Homo sapiens
Source: DSigDB
Evidence: approved drug, ChEMBL activity

Targets (35):
- PAX8 (paired box 8): AC50 3300.0 nM
- NPY1R (neuropeptide Y receptor Y1): EC50 9796.0 nM
- KAT2A (lysine acetyltransferase 2A): Potency 12589.3 nM
- MCL1 (MCL1 apoptosis regulator, BCL2 family member): IC50 14833.2 nM
- HSPA1B (heat shock protein family A (Hsp70) member 1B): IC50 19500.0 nM; IC50 19200.0 nM
- HSP90AA1 (heat shock protein 90 alpha family class A member 1): AC50 770.0 nM
- GZMB (granzyme B)
- USP2 (ubiquitin specific peptidase 2): Potency 5211.9 nM; Potency 3162.3 nM
- HPGD (15-hydroxyprostaglandin dehydrogenase): Potency 35481.3 nM
- IDH1 (isocitrate dehydrogenase (NADP(+)) 1): Potency 5804.8 nM
- ALOX15 (arachidonate 15-lipoxygenase): Potency 5011.9 nM
- HTT (huntingtin): Potency 5623.4 nM
- MAPT (microtubule associated protein tau): Potency 19952.6 nM
- HSD17B10 (hydroxysteroid 17-beta dehydrogenase 10): Potency 7943.3 nM
- ESR1 (estrogen receptor 1): IC50 2161.56 nM
- HSPA8 (heat shock protein family A (Hsp70) member 8): IC50 27400.0 nM
- SMAD3 (SMAD family member 3): Potency 5623.4 nM
- CYP3A4 (cytochrome P450 family 3 subfamily A member 4): Potency 15848.9 nM
- KDM4A (lysine demethylase 4A): Potency 79432.8 nM
- GALK1 (galactokinase 1): Potency 21114.3 nM
- VDR (vitamin D receptor): Potency 44668.4 nM
- TP53 (tumor protein p53): Potency 12589.3 nM; Potency 7943.3 nM
- POLB (DNA polymerase beta): Potency 28183.8 nM
- POLH (DNA polymerase eta): Potency 44668.4 nM
- NFE2L2 (NFE2 like bZIP transcription factor 2): Potency 14581.0 nM; Potency 6859.0 nM
- USP1 (ubiquitin specific peptidase 1): Potency 79432.8 nM; Potency 31622.8 nM
- THRB (thyroid hormone receptor beta): Potency 44668.4 nM
- GMNN (geminin DNA replication inhibitor): Potency 16360.1 nM; Potency 920.0 nM
- RORC (RAR related orphan receptor C): Potency 1059.1 nM
- TSHR (thyroid stimulating hormone receptor): Potency 10000.0 nM; Potency 2133.1 nM
- FASN (fatty acid synthase): IC50 7790.0 nM; IC50 5680.0 nM
- ALOX15B (arachidonate 15-lipoxygenase type B): Potency 10000.0 nM
- SUMO1 (small ubiquitin like modifier 1): IC50 5630.0 nM
- VCP (valosin containing protein): IC50 5488.0 nM
- BAZ2B (bromodomain adjacent to zinc finger domain 2B): Potency 50118.7 nM

Compound: hexachlorophene
